Organism: Homo sapiens
Source: Harmonizome dataset Pathway Commons Protein-Protein Interactions
Set type: interacting protein
Association: protein-protein associations from low-throughput or high-throughput protein-protein interaction data
Measurement: association by data aggregation

Genes (10):
- F13A1 (coagulation factor XIII A chain)
- F2 (coagulation factor II, thrombin)
- FGA (fibrinogen alpha chain)
- FGB (fibrinogen beta chain)
- FGG (fibrinogen gamma chain)
- PROC (protein C, inactivator of coagulation factors Va and VIIIa)
- SERPINA5 (serpin family A member 5)
- SERPINC1 (serpin family C member 1)
- SERPIND1 (serpin family D member 1)
- SERPINE2 (serpin family E member 2)

Gene set: F13B
coagulation factor XIII, B polypeptide. This gene encodes coagulation factor XIII B subunit. Coagulation factor XIII is the last zymogen to become activated in the blood coagulation cascade. Plasma factor XIII is a heterotetramer composed of 2 A subunits and 2 B subunits. The A subunits have catalytic function, and the B subunits do not have enzymatic activity and may serve as a plasma carrier molecules. Platelet factor XIII is comprised only of 2 A subunits, which are identical to those of plasma origin. Upon activation by the cleavage of the activation peptide by thrombin and in the presence of calcium ion, the plasma factor XIII dissociates its B subunits and yields the same active enzyme, factor XIIIa, as platelet factor XIII. This enzyme acts as a transglutaminase to catalyze the formation of gamma-glutamyl-epsilon-lysine crosslinking between fibrin molecules, thus stabilizing the fibrin clot. Factor XIII deficiency is classified into two categories: type I deficiency, characterized by the lack of both the A and B subunits; and type II deficiency, characterized by the lack of the A subunit alone. These defects can result in a lifelong bleeding tendency, defective wound healing, and habitual abortion. [provided by RefSeq, Jul 2008] (NCBI Entrez Gene Database, 2165)
Link: http://www.ncbi.nlm.nih.gov/gene/2165
